Organism: Homo sapiens
Source: Harmonizome dataset HMDB Metabolites of Enzymes
Set type: metabolite
Association: protein-metabolite associations by manual literature curation
Measurement: association by literature curation

Genes (34):
APOA1, APOA4, APOA5, APOB, APOC3, APOE, CD36, CEL, CES1, CETP, CPT1A, CPT1B, CPT2, DGAT1, DGAT2, LIPA, LIPC, LIPE, LIPF, LIPG, LPL, MGLL, MOGAT1, MOGAT2, MOGAT3,
MTTP, P4HB, PLB1, PNLIP, PNLIPRP1, PNLIPRP2, PNPLA3, PNPLA4, SLC27A1

Gene set: TG(22:1(13Z)/20:2n6/20:3n6)
Link: http://www.hmdb.ca/metabolites/HMDB51702
